Alloimmunisation
Homo sapiens, Harmonizome dataset DisGeNET Gene-Disease Associations

Link: https://www.disgenet.org/browser/0/1/0/C0948201
Set type: disease
Association: gene-disease associations curated from genetic association studies
Measurement: genetic association by data aggregation from genome-wide association and other genetic association studies

Genes (63):
ABO, ADRA1D, AR, ARAP1, ATP2A2, CD177, CD40, CD40LG, CD86, CLCN7, CTLA4, CXCL10, CXCL8, CXCL9, DDR1, FCGR3A, FCGR3B, FLNB, G6PD, HLA-C, HLA-DOA, HLA-DQA1, HLA-DQB1, HLA-DRB1, HLA-DRB3,
HLA-G, HOPX, HPSE, IFNA1, IFNA13, IFNAR1, IL1B, IL6, ITGA2, ITGA2B, ITGB3, KEL, KIDINS220, KRT20, MALT1, MAVS, MME, MMUT, MS4A1, NR3C2, NXF1, PER2, POU2F3, RBM45, RHCE,
RHD, RMDN2, SEC14L2, SMIM1, STAT4, TANK, TAP1, TAP2, TNF, TNFRSF4, TNFSF13B, TRIM21, USO1
